TG(16:0/20:1(11Z)/20:1(11Z))[iso3]
Homo sapiens, Harmonizome dataset HMDB Metabolites of Enzymes

Link: http://www.hmdb.ca/metabolites/HMDB05386
Set type: metabolite
Association: protein-metabolite associations by manual literature curation
Measurement: association by literature curation

Genes (30):
- GPAT3 (glycerol-3-phosphate acyltransferase 3)
- MOGAT3 (monoacylglycerol O-acyltransferase 3)
- PNLIPRP3 (pancreatic lipase related protein 3)
- PNLIP (pancreatic lipase)
- CPT2 (carnitine palmitoyltransferase 2)
- CEL (carboxyl ester lipase)
- CPT1B (carnitine palmitoyltransferase 1B)
- MTTP (microsomal triglyceride transfer protein)
- P4HB (prolyl 4-hydroxylase subunit beta)
- MGLL (monoglyceride lipase)
- APOC2 (apolipoprotein C2)
- PLIN4 (perilipin 4)
- LIPE (lipase E, hormone sensitive type)
- LIPC (lipase C, hepatic type)
- CPT1A (carnitine palmitoyltransferase 1A)
- LIPF (lipase F, gastric type)
- PLB1 (phospholipase B1)
- MOGAT1 (monoacylglycerol O-acyltransferase 1)
- LPL (lipoprotein lipase)
- PNPLA2 (patatin like domain 2, triacylglycerol lipase)
- PNLIPRP1 (pancreatic lipase related protein 1)
- DGAT1 (diacylglycerol O-acyltransferase 1)
- PNPLA3 (patatin like domain 3, 1-acylglycerol-3-phosphate O-acyltransferase)
- PNLIPRP2 (pancreatic lipase related protein 2 (gene/pseudogene))
- CES1 (carboxylesterase 1)
- LIPG (lipase G, endothelial type)
- LIPA (lipase A, lysosomal acid type)
- DGAT2 (diacylglycerol O-acyltransferase 2)
- PNPLA4 (patatin like domain 4, phospholipase and triacylglycerol lipase)
- MOGAT2 (monoacylglycerol O-acyltransferase 2)
